# RNA polymerase III preinitiation complex assembly

Organism: Danio rerio
Source: Gene Ontology annotations
Aspect: biological process
Evidence codes: IBA biological aspect of ancestor

The formation of a large multiprotein-DNA complex that self-assembles on a tRNA gene through the sequential recruitment of the general initiation factors that compose the preinitiation complex (PIC), (which includes BDP1, BRF1, TBP, TFIIIC in human). The PIC engages RNA polymerase III on its DNA template strand and sparks polymerization of the first few RNA nucleotides.

Genes annotated directly (2):
- bdp1 (BDP1 general transcription factor IIIB subunit): involved in, IBA
- zgc:162472 (zgc:162472): involved in, IBA

Identifier: GO:0070898
Synonyms: RNA polymerase III transcription PIC biosynthesis; RNA polymerase III transcription PIC formation; RNA polymerase III transcriptional preinitiation complex assembly; RNA polymerase III transcriptional preinitiation complex formation
Parent terms: is a transcription preinitiation complex assembly; part of transcription initiation at RNA polymerase III promoter
